Gene list: GOBP_MATURATION_OF_LSU_RRNA
Species: Homo sapiens
Database: MSigDB 2026.2.Hs, GO biological process
Description: maturation of LSU-rRNA
Exact source: GO:0000470

Members (34):
BOP1, DDX18, DDX54, DDX55, EIF6, FTSJ3, LAS1L, MAK16, MDN1, NOL9, NOP2, NSA2, PAK1IP1, PELP1, PES1, PPAN, RBM34, RPF1, RPF2, RPL35, RPL37, RPL7, RPL7A, RPL7L1, RRP15,
SENP3, TEX10, TRMT112, TSR2, URB1, WDR12, WDR18, ZNHIT3, ZNHIT6
